# geldanamycin

Organism: Homo sapiens
Source: DSigDB
Evidence: text mining of abstracts

Genes named with it (35):
- MAPK3 (mitogen-activated protein kinase 3): PMID 23233786, 24434142, 21739150, 20428829, 20428829, 20493187
- UBE2K (ubiquitin conjugating enzyme E2 K): PMID 23668972, 22849407, 24912674, 23629654, 24608665
- CYP2C8 (cytochrome P450 family 2 subfamily C member 8): PMID 20179299, 20179299, 21177985, 21505853, 21505853
- HSPA4 (heat shock protein family A (Hsp70) member 4): PMID 21782002, 19995547, 19934398, 20153436, 21882818, 21336025
- HSP90AB1 (heat shock protein 90 alpha family class B member 1): PMID 22577362, 22652777, 20332616, 22843495, 19845467, 20100459
- TRAF3 (TNF receptor associated factor 3): PMID 22043286, 23404999, 20540933, 22849407, 21719532
- TP53 (tumor protein p53): PMID 24589114, 23986774, 20413784, 20413784, 22138446, 21846483
- ATP1B1 (ATPase Na+/K+ transporting subunit beta 1): PMID 22428803, 23145164, 20159553, 20153436, 20837488, 22825378
- FGF4 (fibroblast growth factor 4): PMID 24756698, 22215907, 24092395, 20166962, 24291777, 20692357
- HPD (4-hydroxyphenylpyruvate dioxygenase): PMID 20153436, 20084478, 21439943, 23127513, 24217247, 20717760
- HSPB2 (heat shock protein family B (small) member 2): PMID 23469976, 23429201, 20849898, 22445681, 24885082
- TRAP1 (TNF receptor associated protein 1): PMID 21336025, 24667540, 24756698, 22445681, 20977755, 24092395
- BCL2L1 (BCL2 like 1): PMID 21998300, 22433057, 23840275, 22865487, 21871133
- TNF (tumor necrosis factor): PMID 21626279, 23117241, 20849898, 22868051, 22234512, 20636261
- ATP8A2 (ATPase phospholipid transporting 8A2): PMID 21124051, 20110359, 23897823, 23934201, 24667540, 20394503
- DNAJB1 (DnaJ heat shock protein family (Hsp40) member B1): PMID 21737627, 20427569, 24018284, 23860250, 20041948, 24092395
- REG3A (regenerating family member 3 alpha): PMID 24613385, 23963841, 24912674, 23629654, 23256568
- EGF (epidermal growth factor): PMID 23897823, 20211660, 24709418, 23698466, 23199899
- RAF1 (Raf-1 proto-oncogene, serine/threonine kinase): PMID 21503962, 21846483, 23564101, 24689233, 24959709, 21871133
- NR3C1 (nuclear receptor subfamily 3 group C member 1): PMID 23687373, 20159553, 20332616, 24705830, 19845467
- IL6 (interleukin 6): PMID 21051589, 21051589, 22868051, 21711488, 22838736, 22543833
- ELF3 (E74 like ETS transcription factor 3): PMID 20398291, 19733005, 22433057, 22865487, 21871133
- EPHB2 (EPH receptor B2): PMID 19850405, 23701727, 22234512, 20096933, 21871133
- EGFR (epidermal growth factor receptor): PMID 20084478, 24709418, 23127513, 22920907, 21756040, 21503962
- CDK4 (cyclin dependent kinase 4): PMID 21983172, 24689233, 21520056, 21871133, 24211270
- TCOF1 (treacle ribosome biogenesis factor 1): PMID 19751963, 23986774, 23986774, 22920906, 21292819, 21520056
- ABCA1 (ATP binding cassette subfamily A member 1): PMID 21739150, 20442308, 24912674, 22234512, 20636261, 21177334
- RIPK1 (receptor interacting serine/threonine kinase 1): PMID 20966961, 22860037, 24705874, 21985437, 21985437, 23584955
- BCL2 (BCL2 apoptosis regulator): PMID 22138446, 21739150, 24742623, 20493187, 21711488, 22433057
- HSP90B1 (heat shock protein 90 beta family member 1): PMID 20667832, 20942857, 19875450, 21750376, 20977755
- HSPD1 (heat shock protein family D (Hsp60) member 1): PMID 23144451, 24015183, 22920900, 24096700, 24885082
- AURKB (aurora kinase B): PMID 22337586, 22337586, 22337586, 20237203, 20237203, 21983172
- ERBB2 (erb-b2 receptor tyrosine kinase 2): PMID 23154999, 23897823, 20084478, 23127513, 23814468, 23814468
- DDR2 (discoidin domain receptor tyrosine kinase 2): PMID 21167123, 21487019, 21487019, 20237203, 23629654, 21511880
- CASP3 (caspase 3): PMID 24263157, 24317439, 21711488, 23840275, 20809125, 24959301
